# reticular complex

Organism: Mus musculus (genes given as human orthologs)
Source: Harmonizome dataset Allen Brain Atlas Adult Mouse Brain Tissue Gene Expression Profiles
Set type: tissue
Association: gene-tissue associations by differential expression of gene across tissues
Measurement: gene expression by in situ hybridization

High expression (164):
BMPER, PHETA2, GPX1, FKBP10, SERPINA7, OR6A2, LANCL3, GALNT5, HTRA4, SLC23A1, CSRP1, SLC45A1, TSPAN2, GLRX2, CTRC, KCNS3, TPGS2, PSTPIP2, OMD, SCIN, CASP16P, ERGIC2, LRRC38, CYP11A1, OR1J1,
MEGF11, RAB31, FIGN, GALNT6, PCDHA1, ADCY10, LAMP2, OR7C2, OLIG1, PEAK1, PGM5, FRMD8, UCN3, EPO, ARHGAP23, MEIOB, SLC16A8, SAMD5, KHDC4, SURF6, CLIC4, IAH1, WNT3A, HCRT, STARD9,
CBX4, CRYBB3, FREY1, FHDC1, VEGFC, RAMP3, ATXN1, ACSL3, NR2F1, SDF2L1, COCH, CEND1, GOLGA7, SECISBP2L, ANKMY1, C3orf18, OAS2, TEX56P, SLC44A1, ISL1, LEF1, GJC1, ASPA, WDR5, CEL,
ESRRG, RRS1, PHLPP1, TRIM65, BPGM, LRRD1, H1-6, COX7A2, FGD5, ANKRD22, SOCS6, REPS2, CHLSN, OPALIN, ABHD12B, GZMA, TAB3, ERO1B, TRMT10C, SGK1, UBASH3B, DYNC1H1, CCDC175, RASGRP4, TPRG1,
TRIM42, TDRD3, PMCH, CDC6, MIEF2, C19orf38, LEMD2, GBE1, EFCC1, TAGAP, SEMA4D, PPP1R14A, ICE2, EVA1B, SOX10, THEMIS, GRM3, LAMA5, DDAH1, PLCH1, EIF4G1, OR52B4, PPARD, TOP1, SLC22A15,
AZI2, GAMT, WFDC5, IKZF2, CCDC125, CD82, SEMA6A, IL17RE, SYCE1, CDC42EP2, TAF7L, VANGL1, EXTL3, ZNF385A, FRAT2, ARHGAP24, SYT6, VWC2, SAP30BP, PNLIPRP2, TNNT1, MCAT, TLN2, NUP37, FRYL,
GPR15, APC, DESI1, ZNF644, SNIP1, SQSTM1, SGK2, MYO1D, ATP8B2, TXN2, CCDC60, GLIPR2, CREB5, TIPRL

Low expression (148):
- TMEM117 (transmembrane protein 117)
- SLC6A14 (solute carrier family 6 member 14)
- KDM2B (lysine demethylase 2B)
- DUOXA2 (dual oxidase maturation factor 2)
- SLC25A43 (solute carrier family 25 member 43)
- INHBE (inhibin subunit beta E)
- GTF2A2 (general transcription factor IIA subunit 2)
- PDCD1LG2 (programmed cell death 1 ligand 2)
- TNFRSF11B (TNF receptor superfamily member 11b)
- SLC22A12 (solute carrier family 22 member 12)
- LYPLAL1 (lysophospholipase like 1)
- PJVK (pejvakin)
- SLC8B1 (solute carrier family 8 member B1)
- GARIN5A (golgi associated RAB2 interactor 5A)
- B3GALT4 (beta-1,3-galactosyltransferase 4)
- SFRP4 (secreted frizzled related protein 4)
- MRGPRX2 (MAS related GPR family member X2)
- ZNF446 (zinc finger protein 446)
- ALDH1L2 (aldehyde dehydrogenase 1 family member L2)
- RHCG (Rh family C glycoprotein)
- SHQ1 (SHQ1, H/ACA ribonucleoprotein assembly factor)
- CXCR2 (C-X-C motif chemokine receptor 2)
- TRIB1 (tribbles pseudokinase 1)
- STKLD1 (serine/threonine kinase like domain containing 1)
- C11orf86 (chromosome 11 open reading frame 86)
- PLA1A (phospholipase A1 member A)
- CASP14 (caspase 14)
- DET1 (DET1 partner of COP1 E3 ubiquitin ligase)
- ASB5 (ankyrin repeat and SOCS box containing 5)
- TNNI3 (troponin I3, cardiac type)
- PCDHB5 (protocadherin beta 5)
- TESPA1 (thymocyte expressed, positive selection associated 1)
- KLK3 (kallikrein related peptidase 3)
- CLEC4A (C-type lectin domain family 4 member A)
- NUDCD2 (NudC domain containing 2)
- BPIFA2 (BPI fold containing family A member 2)
- CYP7A1 (cytochrome P450 family 7 subfamily A member 1)
- PDIK1L (PDLIM1 interacting kinase 1 like)
- CHD1 (chromodomain helicase DNA binding protein 1)
- FREM2 (FRAS1 related extracellular matrix 2)
- FSCN3 (fascin actin-bundling protein 3)
- UBL4A (ubiquitin like 4A)
- GCNT2 (glucosaminyl (N-acetyl) transferase 2 (I blood group))
- RNF144A (ring finger protein 144A)
- PGGHG (protein-glucosylgalactosylhydroxylysine glucosidase)
- BRICD5 (BRICHOS domain containing 5)
- ACTL7B (actin like 7B)
- NUFIP1 (nuclear FMR1 interacting protein 1)
- GRM2 (glutamate metabotropic receptor 2)
- FGF19 (fibroblast growth factor 19)
- GRXCR2 (glutaredoxin and cysteine rich domain containing 2)
- ERAS (ES cell expressed Ras)
- PCBD2 (pterin-4 alpha-carbinolamine dehydratase 2)
- PCDHGA2 (protocadherin gamma subfamily A, 2)
- CPA1 (carboxypeptidase A1)
- GEMIN4 (gem nuclear organelle associated protein 4)
- TRMT11 (tRNA methyltransferase 11)
- ADAM33 (ADAM metallopeptidase domain 33)
- LGSN (lengsin, lens protein with glutamine synthetase domain)
- ZNF394 (zinc finger protein 394)
- DPP4 (dipeptidyl peptidase 4)
- A1CF (APOBEC1 complementation factor)
- CLN3 (CLN3 lysosomal/endosomal transmembrane protein, battenin)
- GBA1 (glucosylceramidase beta 1)
- SLC22A2 (solute carrier family 22 member 2)
- VSIG1 (V-set and immunoglobulin domain containing 1)
- KRT36 (keratin 36)
- LYSMD3 (LysM domain containing 3)
- KLHL31 (kelch like family member 31)
- ZNF518A (zinc finger protein 518A)
- HUNK (hormonally up-regulated Neu-associated kinase)
- SLC67A1 (solute carrier family 67 member 1)
- RNF213 (ring finger protein 213)
- RAD51AP1 (RAD51 associated protein 1)
- SHCBP1L (SHC binding and spindle associated 1 like)
- DTD2 (D-aminoacyl-tRNA deacylase 2)
- RBM4B (RNA binding motif protein 4B)
- PAH (phenylalanine hydroxylase)
- TNNI3K (TNNI3 interacting kinase)
- ADAM18 (ADAM metallopeptidase domain 18)
- LEO1 (LEO1 component of Paf1/RNA polymerase II complex)
- IL22RA1 (interleukin 22 receptor subunit alpha 1)
- FUNDC1 (FUN14 domain containing 1)
- SCP2 (sterol carrier protein 2)
- IGBP1 (immunoglobulin binding protein 1)
- MPL (MPL proto-oncogene, thrombopoietin receptor)
- P3H1 (prolyl 3-hydroxylase 1)
- NAPRT (nicotinate phosphoribosyltransferase)
- RTN4IP1 (reticulon 4 interacting protein 1)
- SLC25A24 (solute carrier family 25 member 24)
- SLA (Src like adaptor)
- ARMCX5 (armadillo repeat containing X-linked 5)
- ZNF583 (zinc finger protein 583)
- MYO1F (myosin IF)
- HSD3B1 (hydroxy-delta-5-steroid dehydrogenase, 3 beta- and steroid delta-isomerase 1)
- GFPT2 (glutamine--fructose-6-phosphate transaminase 2)
- COX16 (cytochrome c oxidase assembly factor COX16)
- CASP8AP2 (caspase 8 associated protein 2)
- PLA2G4A (phospholipase A2 group IVA)
- LYZL4 (lysozyme like 4)
- ATG7 (autophagy related 7)
- CIMAP1C (ciliary microtubule associated protein 1C)
- NR3C2 (nuclear receptor subfamily 3 group C member 2)
- THAP1 (THAP domain containing 1)
- DENND3 (DENN domain containing 3)
- TSHB (thyroid stimulating hormone subunit beta)
- WFIKKN1 (WAP, follistatin/kazal, immunoglobulin, kunitz and netrin domain containing 1)
- ZBTB24 (zinc finger and BTB domain containing 24)
- METTL18 (methyltransferase 18, RPL3 N3(tau)-histidine)
- FAM78B (family with sequence similarity 78 member B)
- NAA15 (N-alpha-acetyltransferase 15, NatA auxiliary subunit)
- HACD1 (3-hydroxyacyl-CoA dehydratase 1)
- SPSB2 (splA/ryanodine receptor domain and SOCS box containing 2)
- OR52D1 (olfactory receptor family 52 subfamily D member 1)
- FASTKD5 (FASTK mitochondrial RNA regulator 5)
- CPSF4L (cleavage and polyadenylation specific factor 4 like)
- CD96 (CD96 molecule)
- ADAT2 (adenosine deaminase tRNA specific 2)
- SLC13A2 (solute carrier family 13 member 2)
- HCRTR2 (hypocretin receptor 2)
- SPX (spexin hormone)
- C16orf96 (chromosome 16 open reading frame 96)
- CYTIP (cytohesin 1 interacting protein)
- ZNHIT2 (zinc finger HIT-type containing 2)
- LRRC69 (leucine rich repeat containing 69)
- HSPA14 (heat shock protein family A (Hsp70) member 14)
- WDR27 (WD repeat domain 27)
- DEGS2 (delta 4-desaturase, sphingolipid 2)
- IGSF21 (immunoglobin superfamily member 21)
- TTC24 (tetratricopeptide repeat domain 24)
- RABL3 (RAB, member of RAS oncogene family like 3)
- UBE2L6 (ubiquitin conjugating enzyme E2 L6)
- EXOSC1 (exosome component 1)
- HDAC10 (histone deacetylase 10)
- SYN3 (synapsin III)
- DPAGT1 (dolichyl-phosphate N-acetylglucosaminephosphotransferase 1)
- SCGB3A1 (secretoglobin family 3A member 1)
- SLC9A9 (solute carrier family 9 member A9)
- PLEK (pleckstrin)
- SMARCA4 (SWI/SNF related BAF chromatin remodeling complex subunit ATPase 4)
- TRAM2 (translocation associated membrane protein 2)
- F10 (coagulation factor X)
- ACKR4 (atypical chemokine receptor 4)
- GSC2 (goosecoid homeobox 2)
- PAX9 (paired box 9)
- MAPK12 (mitogen-activated protein kinase 12)
- RFC4 (replication factor C subunit 4)
- MYO15A (myosin XVA)
